hand muscle
Mus musculus, Alliance of Genome Resources curated wild-type expression

Identifier: EMAPA:32644
Parent terms: is a forelimb muscle; part of hand
Child terms with annotated genes: interosseus muscle of hand (1)
Aspect: anatomical structure

Genes expressed here (3):
- Ankrd1 (ankyrin repeat domain 1): (TS25, RNA in situ) PMID:9382869
- Csrp3 (cysteine and glycine-rich protein 3): (TS25, RNA in situ) PMID:9382869
- Rspry1 (ring finger and SPRY domain containing 1): (TS26, immunohistochemistry) PMID:26365341

Further genes annotated to more specific terms (1):
- Adamts10 (ADAM metallopeptidase with thrombospondin type 1 motif 10)
